transcription coregulator activity
Sus scrofa, Gene Ontology annotations

A transcription regulator activity that modulates the transcription of specific gene sets via binding to a DNA-binding transcription factor at a specific genomic locus, either on its own or as part of a complex. Coregulators often act by altering chromatin structure and modifications. For example, one class of transcription coregulators modifies chromatin structure through covalent modification of histones. A second class remodels the conformation of chromatin in an ATP-dependent fashion. A third class modulates interactions of DNA-bound DNA-binding transcription factors with other transcription coregulators.

Identifier: GO:0003712
Synonyms: transcription cofactor activity; transcription coreceptor activity; transcriptional co-regulator
Parent terms: is a transcription regulator activity
Child terms with annotated genes: transcription coactivator activity (197); transcription corepressor activity (137)
Aspect: molecular function
Evidence codes: IBA biological aspect of ancestor; IEA electronic annotation; IMP mutant phenotype; ISS sequence or structural similarity

Genes annotated directly (2):
- LDB1 (LIM domain binding 1): enables, IMP PMID:17005264; IBA
- MED1 (mediator complex subunit 1): enables, IEA; ISS; IBA

Genes annotated directly: enables, IBA (57):
A0A287B5T3, A0A287BRG1, AFF4, AKIRIN1, AKIRIN2, ATF7IP2, BCLAF1, BCLAF3, CAMTA1, CAMTA2, CCAR1, CCAR2, DAXX, DPF2, EWSR1, FUS, GMNC, GMNN, GON4L, GPS2, GTF2A1, GTF2A1L, HMGA1, HMGA2, HR,
JMJD1C, KAT6A, KAT7, KDM3B, LDB2, LEO1, LOC100359361, LOC110258620, MAMSTR, MCIDAS, MED21, MED24, MTDH, NPAT, PBXIP1, PHF10, PRDM16, RAD54L2, RAI1, RYBP, SMARCD1, SMARCD2, SMARCD3, TAF15, TCERG1,
TCERG1L, TRIM33, TRIM66, YAF2, ZNF410, ZNF653, ZXDC

Genes annotated directly: enables, IEA (44):
NRIP1, YAP1, BTAF1, ZBTB46, PPARGC1B, MED31, NFKBIZ, MED12, ZBED1, ARID3A, EP300, MED11, MED15, MED6, PPARGC1A, MED7, CALCOCO1, BCL3, NSD1, NFKB1, FOXP3, MTA2, TRIM28, KAT2B, MED20,
MED10, TP53BP1, MED13L, WWTR1, MED22, BRD4, PTPN14, CREBBP, DHX9, RALY, MED13, MED12L, AIP, HCFC2, TDG, MED9, PPRC1, PBX1, MED19

Genes annotated directly: enables, IBA; IEA (6):
ATF7IP KDM3A LPXN MED30 PIR THRAP3

Genes annotated directly: enables, IEA; IBA (11):
- MED4 (mediator complex subunit 4)
- MED8 (mediator complex subunit 8)
- MED18 (mediator complex subunit 18)
- NAB1 (NGFI-A binding protein 1)
- A0A8W4FJ90
- K7GKB8
- A0A287A7M6
- SUPT20H (SPT20 homolog, SAGA complex component)
- NAB2 (NGFI-A binding protein 2)
- MED14 (mediator complex subunit 14)
- MED17 (mediator complex subunit 17)

Further genes annotated to more specific terms (262):
A0A286ZYR6, A0A287A207, A0A4X1TUB7, A0A4X1UDW8, A0A8W4FHE4, AATF, ACRBP, APEX1, ARGLU1, ARID1A, ARID5A, ARID5B, ARK2N, ARL2BP, ARRB1, ATN1, ATXN7L3, BASP1, BCL9, BCL9L, BCORL1, BEND6, BIRC2, BRCA1, BRD7,
BRD8, CASP8AP2, CBFA2T2, CBFA2T3, CBFB, CCDC124, CCND1, CD274, CDCA4, CDYL, CDYL2, CEBPG, CEBPZ, CIRSR, CITED1, CITED2, CITED4, CNOT6, CNOT9, CPAP, CRTC1, CRTC2, CRTC3, CTBP1, CTBP2,
CTNNB1, DCAF6, DDX54, DMAP1, DNAJB1, DNMT3B, DYRK1B, EDF1, EFCC1, EID1, ELANE, ENY2, F1S1P4, F1S6T5, FHL2, FHL5, FOXH1, HCFC1, HDAC3, HDAC4, HIF1AN, HIPK2, HMGB2, HSBP1, HSBP1L1,
HSPA1A, HYAL2, I3L661, ID1, ID2, ID3, ID4, IRF2BP2, IRF2BPL, IRF4, JADE1, JAZF1, JMY, JUP, K7GP27, KAT2A, KAT5, KDM1A, KDM4C, KDM5B, KMT2C, KMT2E, KMT5A, LCOR, LIMD1,
LMCD1, LMO1, LMO2, LMO3, LOC100513450, LOC100520248, LOC102165761, LOC102167213, LPIN2, LPIN3, MAD2L2, MAML1, MAML2, MAML3, MAP3K10, MECP2, MED16, MED27, MID2, MIDEAS, MIER1, MIER2, MIER3, MMS19, MRTFA,
MRTFB, MTA1, MTA3, MYBBP1A, MYCBP, MYOCD, MYSM1, NCOA1, NCOA2, NCOA3, NCOA4, NCOA6, NCOA7, NCOR1, NCOR2, NIBAN2, NIPBL, NOTCH1, NOTCH4, NPM1, NR0B1, NR0B2, NUP98, NUPR1, PARP14,
PARP15, PARP9, PHB1, PHF12, PHF2, PHF24, PIAS4, POU2AF1, POU2AF2, POU2AF3, PRDM8, PRMT2, PSMC3IP, PUS1, PYGO1, RAP2C, RBBP8, RBM14, RCOR1, RCOR2, RCOR3, RELA, RNF20, RRP1, RRP1B,
RUNX1T1, SAP18, SAP30, SAP30L, SCAI, SEPTIN3, SERTAD1, SERTAD2, SETD5, SFMBT1, SFMBT2, SFR1, SIN3A, SIN3B, SIRT6, SMAD7, SMARCA4, SMARCB1, SMYD1, SNW1, SRA1, SRCAP, SS18, SS18L1, SSBP2,
SSBP3, SSBP4, STING1, SUB1, SUPT7L, TADA1, TADA2A, TADA2B, TADA3, TAF11, TAF12, TAF5L, TAF6, TAF6L, TAF9, TBL1XR1, TBX6, TCF20, TDRD3, TLE1, TLE2, TLE3, TLE4, TLE5, TLE7,
TMF1, TOB2, TOX3, TP53INP1, TP53INP2, TRERF1, TRIM13, TRIM14, TRIM15, TRIM21, TRIM24, TRIM25, TRIM27, TRIM32, TRIM62, TRIP4, URI1, USP16, USP22, UXT, VGLL2, WBP2, WDR77, WNT3A, WTIP,
WWC1, WWOX, YEATS2, ZFPM1, ZFPM2, ZMIZ1, ZMIZ2, ZMYND11, ZMYND8, ZNF366, ZNF451, ZNF541
